deoxyribose phosphate catabolic process
Rattus norvegicus, Gene Ontology annotations

The chemical reactions and pathways resulting in the breakdown of deoxyribose phosphate, the phosphorylated sugar 2-deoxy-erythro-pentose.

Identifier: GO:0046386
Synonyms: deoxyribose phosphate breakdown; deoxyribose phosphate catabolism; deoxyribose phosphate degradation
Parent terms: is a organophosphate catabolic process; is a carbohydrate derivative catabolic process
Child terms with annotated genes: purine deoxyribonucleotide catabolic process (15); deoxyribonucleoside triphosphate catabolic process (7); pyrimidine deoxyribonucleotide catabolic process (12)
Aspect: biological process
Evidence codes: IEA electronic annotation

Genes annotated directly (1):
- Dera (deoxyribose-phosphate aldolase): involved in, IEA

Further genes annotated to more specific terms (26):
- Tymp (thymidine phosphorylase)
- Samhd1 (SAM and HD domain containing deoxynucleoside triphosphate triphosphohydrolase 1)
- Xdh (xanthine dehydrogenase)
- Nt5c2 (5'-nucleotidase, cytosolic II)
- Ada (adenosine deaminase)
- Nudt15 (nudix hydrolase 15)
- Dctpp1 (dCTP pyrophosphatase 1)
- Nt5m (5',3'-nucleotidase, mitochondrial)
- Upb1 (beta-ureidopropionase 1)
- Dnph1 (2'-deoxynucleoside 5'-phosphate N-hydrolase 1)
- Upp1 (uridine phosphorylase 1)
- Gda (guanine deaminase)
- Urad (ureidoimidazoline (2-oxo-4-hydroxy-4-carboxy-5-) decarboxylase)
- Dut (deoxyuridine triphosphatase)
- Dpyd (dihydropyrimidine dehydrogenase)
- Nt5c (5', 3'-nucleotidase, cytosolic)
- Cda (cytidine deaminase)
- Dpys (dihydropyrimidinase)
- Urah (urate (5-hydroxyiso-) hydrolase)
- Upp2 (uridine phosphorylase 2)
- Nudt18 (nudix hydrolase 18)
- Nudt16 (nudix hydrolase 16)
- Nt5c1a (5'-nucleotidase, cytosolic IA)
- Pnp (purine nucleoside phosphorylase)
- Itpa (inosine triphosphatase)
- Nt5c3a (5'-nucleotidase, cytosolic IIIA)
